altered insulin responsive facilitative sugar transporter mediated glucose transport pathway
Rattus norvegicus, Rat Genome Database Pathway Ontology annotations

An insulin responsive facilitative sugar transporter mediated glucose transport pathway that deviates from what its normal course should be. Alterations in the pathway can manifest in insulin resistance, a hallmark of type 2 diabetes.

Identifier: PW:0000692
Parent terms: is a insulin responsive facilitative sugar transporter mediated glucose transport pathway; is a altered facilitative sugar transporter mediated glucose transport pathway
Evidence codes: ISO sequence orthology

Genes annotated directly (2):
- Akt2 (AKT serine/threonine kinase 2): ISO PMID:21979934
- Tbc1d4 (TBC1 domain family, member 4): ISO PMID:19470471
